CTD-2530N21.4
Homo sapiens, miEAA, NPInter precursor

microRNAs (3):
- hsa-mir-148a
- hsa-mir-148b
- hsa-mir-150
